# SF295

Organism: Homo sapiens
Source: Harmonizome dataset Sanger Dependency Map Cancer Cell Line Proteomics
Set type: cell line
Association: gene-cell line associations by differential expression of genes across cell lines
Measurement: protein expression by mass spectrometry

Higher abundance (98):
CHMP6 IRAK2 TMX3 BRD7 MRC2 STXBP2 RAB11FIP1 HERC4 CD47 PSMD3 CPOX CD44 GNA11 FKBP8 ITGA5 ESRRA AHCYL1 TATDN1 HPCAL1 TMEM165 MYDGF ATP6AP2 AASTH16 SQSTM1 HIP1
MED13 EPN3 SDHA CLTC ALDH1A3 TSHZ2 PDE5A GOLGA4 PCYOX1L NSF RNF185 GALNT7 GLG1 SEC24D PARP4 TECR ABCC4 CRTAP ATP6AP1 ARF4 TMEM214 CALU DDX6 RPL18 SETD1A
RPS26 LAMB1 BRD9 FAM20C AP3B1 SLC16A2 MYLK TNFRSF10B INTS5 XIAP EML1 YIPF4 MVP EP400 SCAMP3 CROT ATP13A1 MROH6 SDF4 LRRC59 CKAP4 ZNF768 AP2B1 AGK P3H1
LNPEP SLC16A7 SLC6A16 PSMD12 CENPH HERPUD2 AP2A1 STEAP4 GNAI1 DNAJB11 BLM SEMA3C XXYLT1 SLC4A7 ALDH3A2 SOD3 HIBADH YIPF5 CCSER2 MOSPD2 CD81 LMF2 SND1

Lower abundance (99):
- NELFA (negative elongation factor complex member A)
- F11R (F11 receptor)
- FAM89A (family with sequence similarity 89 member A)
- MEMO1 (mediator of cell motility 1)
- NLRP1 (NLR family pyrin domain containing 1)
- TFAP2D (transcription factor AP-2 delta)
- NAP1L5 (nucleosome assembly protein 1 like 5)
- BRD1 (bromodomain containing 1)
- KIAA1143 (KIAA1143)
- CAMKMT (calmodulin-lysine N-methyltransferase)
- SFSWAP (splicing factor SWAP)
- SQLE (squalene epoxidase)
- WARS2 (tryptophanyl tRNA synthetase 2, mitochondrial)
- CNOT3 (CCR4-NOT transcription complex subunit 3)
- RPIA (ribose 5-phosphate isomerase A)
- INVS (inversin)
- AFG2B (AAA ATPase AFG2B)
- RPP38 (ribonuclease P/MRP subunit p38)
- RPF1 (ribosome production factor 1 homolog)
- FAM168A (family with sequence similarity 168 member A)
- NELFE (negative elongation factor complex member E)
- SLC1A1 (solute carrier family 1 member 1)
- FXN (frataxin)
- GMEB1 (glucocorticoid modulatory element binding protein 1)
- CRIPT (CXXC repeat containing interactor of PDZ3 domain)
- ELAVL3 (ELAV like RNA binding protein 3)
- MTMR1 (myotubularin related protein 1)
- ATAD2 (ATPase family AAA domain containing 2)
- COA7 (cytochrome c oxidase assembly factor 7)
- CSNK1E (casein kinase 1 epsilon)
- CKS1B (CDC28 protein kinase regulatory subunit 1B)
- NUDT3 (nudix hydrolase 3)
- GLYR1 (glyoxylate reductase 1 homolog)
- PHF23 (PHD finger protein 23)
- DDR2 (discoidin domain receptor tyrosine kinase 2)
- CDC5L (cell division cycle 5 like)
- TMEM41B (transmembrane protein 41B)
- NSMCE1 (NSE1 component of SMC5/6 complex)
- HMG20A (high mobility group 20A)
- OR4K3 (olfactory receptor family 4 subfamily K member 3 (gene/pseudogene))
- ABCB8 (ATP binding cassette subfamily B member 8)
- AAMP (angio associated migratory cell protein)
- LRRC4B (leucine rich repeat containing 4B)
- NUMB (NUMB endocytic adaptor protein)
- DPYD (dihydropyrimidine dehydrogenase)
- RBM14 (RNA binding motif protein 14)
- CHRAC1 (chromatin accessibility complex subunit 1)
- YEATS4 (YEATS domain containing 4)
- TMEM179B (transmembrane protein 179B)
- ARHGAP25 (Rho GTPase activating protein 25)
- ATP1A2 (ATPase Na+/K+ transporting subunit alpha 2)
- TIMM10B (translocase of inner mitochondrial membrane 10B)
- LOC100128898 (latexin pseudogene)
- POLR2K (RNA polymerase II, I and III subunit K)
- RFX5 (regulatory factor X5)
- TMEM98 (transmembrane protein 98)
- PHF14 (PHD finger protein 14)
- RBM4B (RNA binding motif protein 4B)
- VPS13A (vacuolar protein sorting 13 homolog A)
- COQ6 (coenzyme Q6, monooxygenase)
- ZDHHC5 (zDHHC palmitoyltransferase 5)
- DDI2 (DDI proteasomal shuttling factor 2)
- BLOC1S5 (biogenesis of lysosomal organelles complex 1 subunit 5)
- ADD3 (adducin 3)
- VARS2 (valyl-tRNA synthetase 2, mitochondrial)
- BCAS2 (BCAS2 pre-mRNA processing factor)
- PIP4P1 (phosphatidylinositol-4,5-bisphosphate 4-phosphatase 1)
- LEO1 (LEO1 component of Paf1/RNA polymerase II complex)
- CDC73 (cell division cycle 73)
- BLOC1S6 (biogenesis of lysosomal organelles complex 1 subunit 6)
- RPL38 (ribosomal protein L38)
- RELB (RELB proto-oncogene, NF-kB subunit)
- PDCD2 (programmed cell death 2)
- ANKRD30B (ankyrin repeat domain 30B)
- CNTRL (centriolin)
- TCF20 (transcription factor 20)
- OPLAH (5-oxoprolinase, ATP-hydrolysing)
- MEAF6 (MYST/Esa1 associated factor 6)
- ZNF687 (zinc finger protein 687)
- TRUB1 (TruB pseudouridine synthase family member 1)
- TOE1 (target of EGR1, exonuclease)
- UPP1 (uridine phosphorylase 1)
- VRK3 (VRK serine/threonine kinase 3)
- TONSL (tonsoku like, DNA repair protein)
- ZNF512B (zinc finger protein 512B)
- NFYC (nuclear transcription factor Y subunit gamma)
- MGLL (monoglyceride lipase)
- GMPR2 (guanosine monophosphate reductase 2)
- LOC105373271 (uncharacterized LOC105373271)
- ACTR8 (actin related protein 8)
- LRCH1 (leucine rich repeats and calponin homology domain containing 1)
- UTP3 (UTP3 small subunit processome component)
- NAALAD2 (N-acetylated alpha-linked acidic dipeptidase 2)
- RBM4 (RNA binding motif protein 4)
- NFATC2IP (nuclear factor of activated T cells 2 interacting protein)
- ATL1 (atlastin GTPase 1)
- ASXL2 (ASXL transcriptional regulator 2)
- VPS72 (vacuolar protein sorting 72 homolog)
- OTULIN (OTU deubiquitinase with linear linkage specificity)

Link: https://cellmodelpassports.sanger.ac.uk/passports/SIDM00084
